Organism: Homo sapiens
Source: Enrichr library Rummagene signatures
Set type: gene sets mined from supplementary tables of open-access papers
Resource: https://rummagene.com/

Labelled down (1757):
AAMP AARS1 ABCA1 ABCB6 ABCD3 ABHD11 ABHD5 ABL1 ABLIM3 ABTB1 ACAD9 ACBD6 ACD ACKR5 ACLY ACSF2 ACSL3 ACTB ACTL7A ACTL7B ACTR1A ACVR1B ACY1 ADAM22 ADAT3
ADCK5 ADCY7 ADGRF1 ADM ADPRHL1 ADRA1B AGBL5 AGFG2 AGPAT1 AGTPBP1 AHCYL2 AKIRIN2 AKT1S1 AKT2 ALDH1A3 ALDH3A2 ALDH3B2 ALDH8A1 ALDOA ALDOC AMER3 AMFR ANAPC2 ANAPC5 ANGPTL4
ANKDD1A ANKHD1 ANKHD1-EIF4EBP3 ANKLE2 ANKRD12 ANKRD31 ANKRD55 ANKRD9 ANP32B ANP32E ANXA1 ANXA2 ANXA2P2 AP2A1 AP4M1 APEX1 APRT AQP3 ARAF ARC ARF1 ARF4 ARF6 ARFGAP2 ARHGAP1
ARHGAP27 ARHGAP4 ARHGEF1 ARHGEF17 ARHGEF28 ARHGEF4 ARID3B ARL8A ARMC5 ARMH3 ARNT ARRB2 ARRDC1 ARSI ASAP2 ASB6 ASB7 ASXL2 ATG101 ATG16L2 ATG2A ATOSB ATP11A ATP11B ATP13A2
ATP1A1 ATP2A1 ATP2A2 ATP2B4 ATP2C1 ATP5F1B ATP5MC1 ATP5PD ATP6V0A2 ATP6V0C ATP6V0D1 ATP6V1D ATP6V1G2 ATP8B3 ATR ATRAID ATXN3 ATXN7L1 ATXN7L3 AUP1 AXIN1 AZIN1 B2M B3GAT3 B4GALT1
B9D1 BABAM1 BAD BAG3 BANP BARX2 BAZ2A BBLN BCAP31 BCAR1 BCL10 BCL3 BCL7B BCL9L BHLHE41 BICDL1 BICRAL BIRC3 BLOC1S2 BLVRB BMF BNIP3 BNIP5 BOD1 BOD1L2
BORCS6 BRD3 BRD3OS BRF2 BTG2 BTRC C1R C2CD2L CA4 CACFD1 CACNA1G CACNB3 CALCOCO1 CALM1 CALM3 CALML5 CALR CAMK2G CAMK4 CAMKK1 CAMKK2 CAMSAP1 CAND1 CANX CAP1
CAPG CAPN1 CAPN5 CAPNS1 CAPZB CARD19 CARHSP1 CARM1 CASP8 CASQ2 CASZ1 CBLB CBX4 CBX8 CC2D1B CCDC12 CCDC159 CCDC174 CCDC177 CCDC185 CCDC24 CCDC61 CCDC69 CCDC71L CCDC83
CCDC88B CCDC92 CCL28 CCN4 CCND3 CCNE1 CCNT1 CD22 CD248 CD28 CD36 CD47 CD55 CD82 CD99L2 CDC123 CDC25C CDC27 CDC42 CDC6 CDCA4 CDH15 CDH17 CDH5 CDHR2
CDIP1 CDIPT CDK11A CDK11B CDK16 CDK18 CDK4 CDK5R2 CDK5RAP3 CDK9 CDKN1C CDKN2AIP CDX1 CDYL CEBPA CEBPD CEBPG CELA3A CELA3B CELF1 CELSR2 CEMIP2 CENPX CEP131 CEP192
CEP20 CEP57L1 CFAP157 CFAP20 CFL1 CHCHD6 CHD3 CHD4 CHD8 CHPF CHST11 CHST15 CHST5 CHST6 CHTOP CIAO2A CIART CIB1 CIITA CINP CIPC CIRBP CIZ1 CKAP2L CKB
CLDN4 CLIC4 CLINT1 CLK1 CLK2 CLNS1A CLPB CLRN1 CLSTN1 CLTB CLXN CMTM4 CNBP CNNM3 CNOT3 CNPY2 CNTROB COBL COG8 COL12A1 COL13A1 COMMD5 COPRS COPS9 COQ4
CORO1C COX14 COX5B COX7A1 COX8A CPLX2 CPSF7 CRABP2 CRB2 CRIP2 CRTC2 CRY2 CRYBG2 CS CSNK2B CSRP1 CTCF CTDSP1 CTDSPL2 CTNNBIP1 CUEDC2 CUL1 CUL7 CUTA CXXC5
CYB561 CYB561D1 CYB5D1 CYB5D2 CYP11A1 CYP26B1 CYP2W1 CYREN CYTH2 DAB2IP DAG1 DAPK3 DAXX DBI DBP DCAF11 DCAF17 DCAKD DCBLD2 DCP2 DCTPP1 DDA1 DDB2 DDC DDHD2
DDI2 DDIT4 DDOST DDX23 DDX46 DDX49 DDX5 DEF6 DEGS2 DENND2C DENND4A DEPP1 DGAT1 DGKZ DHDDS DHODH DIAPH1 DKKL1 DLG1 DLX2 DMBX1 DNAAF3 DNAJB12 DNAJB2 DNAJB6
DNAJC17 DNAJC21 DNAJC25 DNAJC25-GNG10 DNAJC9 DNASE1L3 DNM2 DNMBP DNMT3A DNPEP DOCK5 DOK4 DOLPP1 DPAGT1 DPH7 DPP9 DPYSL4 DQX1 DRAP1 DRC3 DSTYK DTD2 DTL DTYMK DUSP1
DUSP14 DUSP16 DUSP5 DUSP7 DYNC1H1 DYNLL1 DYNLT2B E2F4 E2F8 EAPP ECE2 ECSIT EDN2 EEF1A1 EEF1A1P5 EEF1AKMT2 EEF1G EEF2K EEFSEC EEIG1 EGLN2 EGR1 EHF EIF2B1 EIF2B2
EIF2B3 EIF2B4 EIF4A1 EIF4B EIF4E EIF4EBP2 EIF4EBP3 EIF4G1 EIF4G2 EIF4H EIF5A EIF5A2 EIF5AL1 ELF3 ELL ELOVL1 ELP5 EMC9 EMD EML6 EMP1 EMP2 EMSY ENAH ENGASE
ENHO ENSA ENTPD2 EPB41 EPB41L4B EPC1 EPHA6 EPHB3 EPS15L1 EPS8L1 ERBB3 ERCC1 ERI3 ERLIN1 ERP29 ESM1 ESRP2 ESRRA ESYT1 ESYT2 ETF1 ETFB ETFBKMT ETNK2 EVI5L
EVPL EXOSC2 EXOSC6 FAF2 FAM117A FAM131A FAM13C FAM156A FAM156B FAM170A FAM20B FAM20C FAM219A FAM222A FAM25A FAM25C FAM25G FAM3A FAM78A FANCG FARP1 FARP2 FASTK FAT1 FAT2
FBF1 FBRS FBRSL1 FBXL12 FBXL19 FBXO32 FBXO34 FDPS FDXR FEM1A FGD2 FGFBP3 FIBCD1 FIBP FIS1 FKBP2 FKBPL FLAD1 FLOT1 FLYWCH1 FLYWCH2 FMN1 FMNL3 FMO1 FN3KRP
FNIP2 FOS FOSL1 FOSL2 FOXE1 FOXI3 FOXJ3 FOXK1 FOXO3 FRA10AC1 FSTL4 FTH1 FTSJ1 FZD8 GALE GALNT10 GALNT12 GALNT18 GARNL3 GATAD2A GATAD2B GBF1 GCDH GCLC GDI2
GET3 GGCX GGN GID4 GINS2 GJA3 GLI3 GLS2 GML GNAI2 GNB2 GOLPH3L GON4L GPBP1 GPBP1L1 GPI GPN3 GPR146 GPR20 GPR37L1 GPR39 GPSM3 GPT2 GPX1 GPX4
GRHL2 GRHPR GRIN1 GRINA GRK6 GRN GSDMA GSK3A GSK3B GSTA1 GSTA2 GSTA3 GSTA5 GTF2H4 GTF2H5 GTF2I GTF2IRD1 GTF3C2 GTPBP10 GTPBP3 GTPBP6 GUK1 H2AC4 H2AC8 H2AX
H2BC26 H2BC5 H3-3A H3-5 HABP4 HACD2 HAND1 HAS1 HAUS8 HBEGF HCN3 HDAC1 HDAC6 HDGF HDGFL2 HEBP2 HECTD1 HECTD2 HES1 HEXB HEXIM2 HHIPL1 HIF1AN HINFP HINT2
HIP1 HMG20B HNRNPC HNRNPCL1 HNRNPCL2 HNRNPCL4 HNRNPD HNRNPL HNRNPUL2 HOOK3 HOXA4 HOXA9 HPD HPS6 HRC HS6ST1 HSD17B4 HSP90AA1 HSP90AA4P HSP90AB1 HSP90AB3P HSPA1B HSPA1L HSPA4 HSPA8
HSPA9 HSPB1 HSPB3 HSPBP1 HTR7 HYAL1 HYAL3 HYOU1 IARS1 IBA57 ID3 IDH3G IER2 IER5 IFFO2 IFIT2 IFNA1 IFNA10 IFNA13 IFNA14 IFNA16 IFNA17 IFNA2 IFNA21 IFNA4
IFNA5 IFNA6 IFNA7 IFNA8 IFNGR1 IFRD2 IFT140 IFT46 IFT54 IFT81 IGF1R IGF2BP2 IGFBP2 IGFN1 IKBKE IKBKG IL1B IL1RN IL22RA1 IL24 IL3 ILF2 ILF3 INAFM1 INAVA
INF2 ING4 INMT INO80B INO80D INPP5A INTS3 INTS4 IPO13 IPO4 IPO7 IPPK IQSEC1 IRF1 IRF2BP2 IRF2BPL IRS2 IST1 ITGB4 ITPRIP IYD IZUMO4 JARID2 JDP2 JMJD7
JMJD7-PLA2G4B JPH1 JPT1 JPT2 JUNB JUND JUP KCNC3 KCNIP3 KCNK12 KCNK13 KCNK9 KCNN3 KCTD11 KCTD15 KDM2A KDM4A KDM4B KHK KIAA1191 KIAA1328 KIF11 KIF1B KIF20A KIF20B
KIF2C KIF7 KIFC2 KIFC3 KLF10 KLF11 KLF13 KLF16 KLF3 KLF4 KLF6 KLHDC3 KLHL2 KLHL26 KLHL38 KLHL7 KMT2A KMT2B KMT2D KMT5A KRT8 KRT80 KSR1 KYAT1 KYNU
LAMA3 LAMB3 LAMTOR2 LAPTM4A LARP1 LASP1 LAX1 LBR LCMT1 LCN12 LCN2 LDB1 LDB3 LDHA LDLRAD3 LEO1 LETM1 LFNG LHX2 LHX9 LIAS LIG1 LIMA1 LIMK1 LITAF
LLGL1 LLGL2 LMAN2L LMBR1 LMBR1L LMTK2 LMX1B LPAR5 LPCAT3 LPIN2 LRCH4 LRFN3 LRRFIP1 LRRFIP2 LSM4 LTBR LY6D LY9 LYPD3 MACROD1 MAD2L1BP MADD MAGI3 MALT1 MAOA
MAP2K3 MAP3K14 MAP4K4 MAP7D1 MAPK14 MAPK15 MAPK6 MARCHF2 MARF1 MARK2 MATCAP1 MATN2 MAZ MB21D2 MBD4 MBD6 MBNL1 MC5R MCCC1 MCCC2 MCM2 MCU MDFI MED26 MEF2A
MEF2D MEGF10 MEGF8 METAP1D METAP2 METTL13 METTL21A METTL21C METTL25B METTL26 METTL3 MFAP1 MFGE8 MFSD2A MGAT4B MGAT5B MGRN1 MICALL2 MICU1 MIDEAS MIS12 MLF2 MLLT1 MMP17 MMP2
MNT MOB1A MPND MPV17L2 MRNIP MRPL24 MRPL34 MRPL37 MRPL38 MRPL4 MRPL41 MRPL48 MRPL49 MRPL51 MRPL55 MRPS17 MRPS18A MRPS18B MRPS2 MRPS27 MSH5 MSTO1 MTA2 MTHFD2 MTTP
MTURN MUC1 MUS81 MXI1 MYH10 MYL10 MYL11 MYL6 MYL6B MYOZ1 NAB1 NAB2 NABP2 NACA NAIF1 NAMPT NANOS1 NAPA NAV1 NCBP1 NCBP3 NCS1 NDE1 NDST2 NDUFA11
NDUFAF3 NDUFS8 NDUFV1 NEK2 NELFB NEMP1 NEMP2 NES NET1 NETO2 NEU1 NEURL1B NEURL3 NFATC2IP NFE2 NFE2L1 NFIL3 NFKB2 NFYB NGRN NHP2 NIBAN1 NIBAN2 NINJ1 NIPA1
NKD1 NKD2 NLRC5 NLRP1 NME1 NMT2 NOA1 NOD2 NOL3 NOL8 NOLC1 NOP58 NR3C1 NR4A1 NRBP2 NRDC NREP NRM NSD2 NSMF NT5M NTAN1 NTMT1 NUCLEOLIN NUDT16L1
NUDT2 NUDT5 NUDT8 NUFIP1 NUFIP2 NUMA1 NUP214 NUSAP1 OAT OCLN ODAD1 ODC1 OGA OGFOD2 OGFRL1 OIT3 OLFM1 OLFML2A OPTC OR10AD1 ORC2 OS9 OSBPL11 OSBPL1A OST4
OTOS OTUD5 OTX1 P2RY2 PA2G4 PABIR2 PAF1 PAFAH1B3 PAFAH2 PAGR1 PAICS PAIP2B PAM16 PANK1 PAPSS2 PAQR4 PC PCBD2 PCBP2 PCDH1 PCDHB1 PCDHGC3 PCDHGC5 PCED1B PCGF5
PCK2 PCMT1 PCNX3 PCSK9 PDE4C PDK2 PDLIM1 PDP2 PDPK1 PDPK2P PDS5A PDSS2 PDZK1IP1 PEMT PER1 PERP PET100 PEX10 PEX16 PEX19 PGAM5 PGP PHF1 PHF12 PHF21A
PHF7 PHLDA3 PHPT1 PHRF1 PI4K2A PI4KB PIAS4 PIF1 PIK3C2B PIM1 PIM2 PIMREG PIN1 PIP4P1 PIP5K1C PIP5KL1 PITPNM1 PITRM1 PKP1 PKP3 PLA2G15 PLA2G4B PLA2G4E PLD1 PLEKHF2
PLEKHG3 PLEKHG4 PLEKHH2 PLEKHH3 PLIN3 PLK2 PLK3 PLVAP PLXNA2 PLXND1 PMVK PNKD PNRC1 POC1A POLD3 POLL POLM POLR2G POLR2I POLR3A POLR3GL POLR3K POMT1 POR PPA1
PPARD PPARGC1B PPFIA1 PPFIA4 PPIB PPM1E PPM1G PPME1 PPP1CA PPP1R12C PPP1R15B PPP1R18 PPP2CA PPP6R3 PPTC7 PRADC1 PRCC PRDM11 PRKACA PRKAG1 PRKCSH PRMT1 PRMT5 PRMT6 PROCA1
PROM2 PROSER3 PRPSAP2 PRR11 PRR13 PRR14 PRR3 PRRC2A PRRT2 PRSS8 PRTG PRXL2C PSAP PSAT1 PSEN2 PSKH1 PSMA6 PSMB3 PSMB5 PSMC5 PSMD2 PSMD3 PSMD9 PSME1 PSPH
PSRC1 PTBP1 PTBP3 PTDSS2 PTGES PTGS1 PTK2 PTMA PTP4A2 PTPN12 PTPRJ PURA PURB PUS10 PWP1 PWWP2B PYCR2 QPCTL QRICH1 QSOX2 RAB10 RAB11FIP4 RAB1A RAB1B RAB1C
RAB31 RAB35 RAB3A RAB40A RAB40AL RAB40B RAB40C RAB5B RAB5C RAB6A RAB6C RAB6D RAB7A RAB8A RABL2A RABL2B RABL6 RAD23B RAD52 RAD54L RALGDS RANBP3L RAP1B RAP1BL RAPGEF4
RAPGEFL1 RARG RASA3 RASGRP1 RASSF7 RBBP4 RBM14 RBM14-RBM4 RBM17 RBM25 RBM4 RBM47 RBPJ RCE1 RDH13 REEP6 RELT REN REPS2 REST RFC2 RFWD3 RFX1 RFX2 RGL1
RGP1 RGS10 RGS3 RHBDD2 RHBDF2 RHCG RHEBL1 RHOA RHOB RHOC RHOD RHOF RHOU RHOV RHPN1 RIC8A RINT1 RIPK1 RMC1 RMDN3 RNF168 RNF169 RNF181 RNF223 RNF225
RNF31 RNF39 RNF41 RNF43 RNF7 RNH1 RNPEP ROCK2 ROGDI RPAP3 RPE RPEL1 RPL13A RPL18A RPL23A RPL28 RPL5 RPL8 RPP25L RPRD2 RPS11 RPS19 RPS3A RPS5 RPS6KA5
RPTN RRAS RRP12 RSPRY1 RUBCN RUSC1 RUVBL1 RUVBL2 RXRA RXRB S100A11 S100A16 S100A2 S100A7 S100A7A S100A7P3 SACK1A SAMD4B SAPCD2 SAR1A SARS2 SBK1 SCAMP1 SCFD2 SCIN
SCN4B SCNN1A SDC1 SDE2 SDF4 SEC14L5 SEC16A SEC24C SEC61A1 SEC63 SEM1 SEMA4B SEPTIN10 SERF2 SERPINB1 SERTAD1 SESN2 SESN3 SET SETSIP SF1 SF3B2 SFPQ SFR1 SFTPD
SFXN3 SFXN5 SGPP1 SGTA SH2B1 SH2D3C SH2D6 SH3GLB2 SH3TC1 SHANK2 SHB SHC1 SHLD2 SHOC1 SIAH1 SIGMAR1 SIKE1 SIM1 SIN3A SIRT2 SIX5 SKI SLAIN2 SLC10A2 SLC10A3
SLC12A9 SLC15A4 SLC16A1 SLC16A13 SLC22A16 SLC22A23 SLC22A5 SLC23A1 SLC25A16 SLC25A19 SLC25A25 SLC25A33 SLC25A39 SLC25A42 SLC25A44 SLC25A45 SLC27A1 SLC29A2 SLC2A1 SLC2A8 SLC33A2 SLC35A4 SLC35B1 SLC35E1 SLC37A4
SLC38A1 SLC3A2 SLC43A3 SLC45A4 SLC48A1 SLC4A3 SLC4A9 SLC50A1 SLC66A1 SLC66A3 SLC68A1 SLC7A8 SLC9D1 SLK SMARCD2 SMG5 SMIM14 SMIM29 SMPD3 SMU1 SNAPC2 SNN SNRPA SNX12 SNX3
SNX33 SNX8 SOCS3 SOCS4 SOWAHB SP1 SP2 SP3 SPACDR SPAG7 SPAG9 SPATC1 SPC24 SPDYA SPHK2 SPIN1 SPINK4 SPINK5 SPINT2 SPOP SPOUT1 SPRED2 SPRR2A SPRR2B SPRR2D
SPRR2E SPRR2F SPRR2G SPRY4 SPSB2 SPTAN1 SQSTM1 SRF SRGN SRP9 SRRM3 SSBP2 SSH1 SSPN SSR1 ST14 ST6GALNAC4 STAG3 STARD9 STAT2 STAT3 STAT6 STAU2 STC2 STING1
STIP1 STK24 STK3 STK32C STK38L STMND1 STN1 STOML1 STOML2 STRBP STRN STX5 SUGP1 SULT2B1 SUMO2 SUPV3L1 SURF4 SVIL SWI5 SYAP1 SYF2 SYNC SYPL1 SYT7 SYT8
SZRD1 TAF1 TAF1B TAF1C TAF1L TAP1 TAP2 TBC1D25 TBC1D8 TBC1D9B TBL1XR1 TCF19 TCF3 TCF7 TCP11L1 TEAD1 TEAD3 TEAD4 TECR TEP1 TEPSIN TERF2IP TESK1 TESK2 TET2
TEX48 TEX9 TFCP2L1 TFDP1 TFDP2 TFDP3 TFRC TGFA TGFBI TGFBR1 TGM1 THEM4 THEM6 TIGD3 TIMCC TIMM17A TIMM44 TIPE1 TJP2 TLE6 TLN1 TLR5 TM4SF4 TMBIM6 TMCC2
TMCO6 TMED1 TMED10 TMED4 TMED5 TMEM115 TMEM154 TMEM160 TMEM219 TMEM222 TMEM245 TMEM250 TMEM256 TMEM41A TMEM52 TMEM80 TMEM87A TMEM87B TMEM95 TMOD3 TMPRSS13 TMPRSS4 TMSB10 TMUB2 TNFAIP1
TNFAIP8 TNFSF15 TNFSF18 TNK2 TNNI1 TNNT2 TNRC6C TOB1 TOMM40 TOMM40L TOMM5 TONSL TOP3A TOR1A TOR4A TPGS1 TPI1 TPM1 TPPP TPRA1 TPRN TPST1 TRAF2 TRAF3IP2 TRAF4
TRAPPC2L TRAPPC6A TREH TREX1 TRIB2 TRIM28 TRIM29 TRIM37 TRIM45 TRIM52 TRIM56 TRIM8 TRIP6 TRMT112 TRMT61A TRPM7 TRUB2 TSACC TSC22D2 TSEN34 TSEN54 TSKU TSLP TSN TSNAXIP1
TSPAN14 TSPAN15 TSPAN2 TSPAN9 TTC1 TTLL4 TTLL6 TTYH3 TUBA1B TUBA1C TUBB TUBB4B TUBE1 TUFT1 TULP4 TUT1 TUT7 TXN TXNDC11 TXNDC12 TXNDC8 TXNRD1 UBA52 UBALD1 UBALD2
UBAP1 UBAP2 UBB UBE2H UBE2I UBE2Q1 UBE2T UBE2U UBE2Z UBR2 UFSP1 UGCG UGDH UGGT1 ULBP1 ULBP2 ULBP3 ULK1 UNC13B UNC5B UNG UPF2 UQCC5 URM1 USP12
USP20 USP31 USP5 USP54 USP7 UTP14A UTP14C UTP6 UVSSA VAMP1 VAV2 VCL VCPIP1 VDAC1 VEGFC VKORC1L1 VPS18 VPS26A VPS29 VPS4A VRK3 VSIR VWA7 WBP1 WBP4
WDR31 WDR33 WDR53 WDR55 WDR59 WDTC1 WEE1 WIZ WNK1 WNK2 WNT10A WNT5B WRAP53 XPA XPO1 XPO6 XPOT XRCC1 XRRA1 XTBD1 YBX1 YIF1A YIF1B YKT6 YWHAQ
YWHAZ YY1AP1 ZBTB14 ZBTB3 ZBTB37 ZBTB43 ZBTB7A ZBTB7B ZC3H10 ZC3H3 ZCCHC8 ZCWPW1 ZDHHC22 ZDHHC23 ZDHHC24 ZER1 ZFAND3 ZFP1 ZFP36L1 ZFP36L2 ZFYVE26 ZHX1 ZMAT2 ZMIZ2 ZMYM2
ZNF107 ZNF124 ZNF136 ZNF208 ZNF213 ZNF219 ZNF281 ZNF3 ZNF444 ZNF48 ZNF513 ZNF526 ZNF557 ZNF558 ZNF574 ZNF592 ZNF648 ZNF653 ZNF668 ZNF670 ZNF696 ZNF706 ZNF729 ZNF764 ZNF768
ZNF846 ZNF91 ZNF99 ZRANB1 ZSCAN10 ZSWIM4 ZXDC

Gene set: PMC6339527-NIHMS1509067-supplement-Sup Table 2.Xls-Atac Down Homer annotated-Unnamed 14
Study: PMC6339527
